Gene set: Choroid plexus cyst
Species: Homo sapiens
Database: Enrichr library Rare Diseases AutoRIF ARCHS4 Predictions
Set type: genes associated with a disease
Resource: https://amp.pharm.mssm.edu/geneshot/

Genes (200):
RP11-958N24.1 MEGF8 TOM1L2 NOMO1 NUMA1 GTF3C1 CAMTA2 TBC1D2B GBF1 PIP5K1C HUWE1 SPTAN1 C1S AKT1 CTDSP2 MAP4 KIF13A AHCYL1 KDM5C MAST2 CDC42BPB AGPAT3 NUCB1 ITM2C INPPL1
TRRAP ARHGEF11 EPHX1 NFE2L1 ADD1 MYO1D ACIN1 EPAS1 ARFGAP1 ADCY6 ARHGAP35 PI4KA PRRC2A ZSWIM8 DCTN1 ARHGAP21 PKD1P1 SLC22A23 SELENON HERC2 C6orf89 NOP9 PRPF8 MAOB RRBP1
SEC16A NEURL4 PPP1R12C SKI PRKACA GSN SIN3B DST ABCA2 SLC39A7 CENPB NACC2 NDRG2 AC138969.4 PLEKHM2 HECTD4 GRINA CUEDC1 FAM168B CLPTM1 DDR2 TNS3 LMO7 ARHGEF17 OGDH
SLC12A4 PACS2 CTNND1 CD81 NPR2 MYO18A RP11-1212A22.1 PPP6R2 RUSF1 MTCL2 MTSS2 SBF1 NCOR2 MINK1 CUX1 TMEM94 CTNNA1 SPTBN1 DVL3 ST6GALNAC6 CRTAP SLC38A10 BLTP2 INF2 CEP170B
LRP1 ACAP3 ABR FAM168A GNB1 COL16A1 SUPT6H THRA ARHGEF25 SEC61A1 EXOC7 PLXNB2 CALCOCO1 DNM2 GPR107 TRIO GLUD1 LAMB2 MGAT4B DDX17 LENG8 TNS2 DNAJB2 CLIP2 PTPRM
SRRM2 MPRIP MAPK8IP3 RAB5B TGOLN2 C1R RAI1 SRCAP MICAL3 DYNC1H1 TPCN1 NPIPA1 ANKRD52 TSPAN9 CLSTN3 NDST1 TMT1A ZNF664 TNS1 LTBP3 ANAPC2 NOMO2 ATP2A2 CABIN1 DAB2IP
PRRC2B ATRN C4A UBR4 TEF TAOK2 PLXNB1 GAK RALGDS TIMP2 ZHX3 PTPA SORBS3 KIF1C CIC BCL2L2 SMARCC2 SORT1 NPLOC4 SH3PXD2A NBL1 WDTC1 FAM120A SGSM2 WNK1
PHLDB1 HDLBP ZCCHC24 ACADVL EPB41L2 ATP1A1 SREBF2 TNRC18 TMEM63B UPF1 DCAF8 GNA11 CTIF ZC3H7B SH3GLB2 NFIX NFIC ZBTB47 CSRP1 HTT TBC1D9B H6PD GANAB ATN1 INTS1
